# Sezary syndrome

Organism: Homo sapiens
Source: Enrichr library Rare Diseases GeneRIF Gene Lists
Set type: genes associated with a disease
Resource: https://www.ncbi.nlm.nih.gov/gene/about-generif

Genes (127):
AHI1 BCR BIN1 CBL CCL1 CCL11 CCL17 CCL19 CCL21 CCL26 CCND1 CCR10 CCR3 CCR4 CD164 CD4 CD40LG CD7 CDKN1C CDKN2A CDKN2B CDO1 CFLAR CHD3 CLU
CTLA4 CXCL13 CXCR4 DICER1 DNM3 DPP4 EPHA4 FAS FASLG FCRL3 FOXP3 GATA3 GNLY GPNMB GZMM HCK HLA-G IKZF2 IL10 IL13 IL15 IL16 IL17A IL17F IL2
IL21 IL23A IL2RG IL31 IL31RA IL32 IL4 IRF4 JAK3 JUN JUNB KIR2DL1 KIR2DL3 KIR3DL2 KLRK1 KMT2D KRAS LILRB1 MIR181A1 MIR21 MIR210 MIR214 MIR29A MIR342 MIR34A
MIR486-1 NAV3 NCR1 NFKB1 NGF NOTCH1 NRAS NTSR1 OPRM1 PDCD1 PDCD10 PGF PLCG1 PLS3 PPP2R5C PREX1 PTEN PTPN6 RAC1 RB1 RUNX3 SAMHD1 SATB1 SDC4 STAT1
STAT3 STAT4 STAT5A TCF3 TERT TET2 TIGIT TLR2 TLR4 TLR9 TNF TNFAIP3 TNFRSF10B TNFRSF1B TNFRSF8 TNFSF10 TOX TP53 TRA TRB TRG TWIST1 TWIST2 VCAN VEGFA
VEGFC ZEB1
